brain glioma
Mus musculus, Rat Genome Database disease ontology annotations

A brain cancer that has material basis in glial cells.

Identifier: DOID:0060108
Synonyms: Familial Glioma of Brain
Parent terms: is a brain cancer; is a high grade glioma
Child terms with annotated genes: brain glioblastoma multiforme (5); chordoid glioma (1); brain stem glioma (4); optic nerve glioma (3)
Evidence codes: IEP expression pattern; ISO sequence orthology

Genes annotated directly (19):
- Adam3 (ADAM metallopeptidase domain 3): ISO PMID:21138945
- Bax (BCL2-associated X protein): treatment, ISO PMID:27255231; ISO PMID:29324390
- Bcl2 (B cell leukemia/lymphoma 2): treatment, ISO PMID:27255231; ISO PMID:29324390
- Birc3 (baculoviral IAP repeat-containing 3): exacerbates, ISO PMID:31964418
- Birc5 (baculoviral IAP repeat-containing 5): exacerbates, ISO PMID:31964418
- Bst2 (bone marrow stromal cell antigen 2): IEP PMID:21565182
- Casp3 (caspase 3): treatment, ISO PMID:29324390
- Fadd (Fas associated via death domain): treatment, ISO PMID:27255231
- Fas (Fas cell surface death receptor): treatment, ISO PMID:29324390
- Fasl (Fas ligand): treatment, ISO PMID:29324390
- Foxa1 (forkhead box A1): disease progression, ISO PMID:23510544
- Gapdh (glyceraldehyde-3-phosphate dehydrogenase): ISO PMID:26032618
- Kdr (kinase insert domain protein receptor): ISO PMID:33900414
- Mir21a (microRNA 21a): ISO PMID:25059666
- Naip2 (NLR family, apoptosis inhibitory protein 2): exacerbates, ISO PMID:31964418
- Ptprb (protein tyrosine phosphatase receptor type B): ISO PMID:16923162; ISO PMID:33900414
- Vegfa (vascular endothelial growth factor A): ISO PMID:33900414
- Xrcc1 (X-ray repair complementing 1): susceptibility, ISO PMID:18330515
- Xrcc3 (X-ray repair complementing 3): susceptibility, ISO PMID:18330515

Further genes annotated to more specific terms (12):
- Alx4 (aristaless-like homeobox 4)
- Brip1 (BRCA1 interacting protein C-terminal helicase 1)
- Cx3cr1 (C-X3-C motif chemokine receptor 1)
- Eef2 (eukaryotic translation elongation factor 2)
- Lrrc32 (leucine rich repeat containing 32)
- Mir139 (microRNA 139)
- Ncam1 (neural cell adhesion molecule 1)
- Nf1 (neurofibromin 1)
- Pax3 (paired box 3)
- Pdgfra (platelet derived growth factor receptor, alpha polypeptide)
- Prkca (protein kinase C, alpha)
- Sufu (SUFU negative regulator of hedgehog signaling)
